# MSI2

Organism: Homo sapiens
Source: Harmonizome dataset Pathway Commons Protein-Protein Interactions
Set type: interacting protein
Association: protein-protein associations from low-throughput or high-throughput protein-protein interaction data
Measurement: association by data aggregation

musashi RNA-binding protein 2. This gene encodes a protein containing two conserved tandem RNA recognition motifs. Similar proteins in other species function as RNA-binding proteins and play central roles in posttranscriptional gene regulation. Two transcript variants encoding distinct isoforms have been identified for this gene. [provided by RefSeq, Jul 2008] (NCBI Entrez Gene Database, 124540)

Genes (475):
A1CF, AARS1, ABHD10, ACAT1, ACO2, ACTN4, ADAR, ADCY5, AFDN, AGFG1, AIFM1, ALDOA, ALKBH2, ALYREF, ANP32B, ANXA2, ANXA5, AP2B1, AP2M1, AP2S1, APTX, ARAP1, ARF1, ARID3A, ARID3B,
ARPC3, ASF1A, ATF2, ATP5F1A, ATP5F1C, ATP5PO, BMI1, BOLA2, BTF3, BYSL, C19orf53, CACYBP, CALM1, CALR, CAPZA1, CAPZB, CCT5, CFL1, CHD4, CIRBP, CLU, CMAS, CMBL, CNBP, CORO1C,
CPS1, CPSF1, CPSF7, CRYZ, CSDE1, CSNK1A1L, CSNK2B, CTSD, CUL3, CWF19L1, DAZAP1, DDB1, DDB2, DDX1, DDX17, DDX3Y, DDX5, DDX6, DECR1, DHRS2, DHX15, DHX36, DHX37, DHX9, DIMT1,
DIS3L2, DLST, DNAJC9, DUS3L, DYNC1H1, EEF1B2, EHHADH, EIF2S2, EIF3B, EIF4A1, EIF6, ELAVL1, EMD, ENO1, EPN1, EPS15, ERI1, ERO1A, ERP29, EXOSC4, EXOSC6, FARSB, FBL, FERMT3, FKBP10,
FLNB, FOXK1, FSCN1, FUBP1, FUBP3, FUS, G3BP1, G3BP2, GANAB, GEMIN2, GEMIN5, GLB1, GLRX3, GMPS, GNB1, GRB2, GTPBP4, H1-0, H1-10, H1-2, H1-4, H1-5, H2AX, H2BC11, H4C6,
HBG1, HEXA, HIBCH, HMGA1, HMGA2, HMGB1, HMGB2, HMGB3, HNRNPA0, HNRNPA1, HNRNPA2B1, HNRNPA3, HNRNPAB, HNRNPC, HNRNPD, HNRNPDL, HNRNPF, HNRNPH1, HNRNPH2, HNRNPH3, HNRNPK, HNRNPL, HNRNPLL, HNRNPR, HNRNPU,
HP1BP3, HSD17B10, HSDL2, HSP90AA1, HSP90B1, HSPA1B, HSPA1L, HSPA8, HSPA9, HSPE1, HYOU1, IGF2BP1, IGF2BP2, IGF2BP3, ILF2, ILF3, IMMT, IMPDH2, IPO5, IQCH, IQGAP1, ISY1, ITGA4, ITGB1, KARS1,
KHDRBS1, KHSRP, KIFC1, KPNA2, KPNB1, KRT1, KRT10, KRT18, LDHB, LGALS1, LGALS3BP, LIG3, LIN28A, LIN28B, LMNA, LRPPRC, LSM1, LSM14A, LSM14B, LSM2, LSM3, LSM4, LSM6, LSM7, LYPLA2,
LYZ, MACF1, MAP4, MAPRE1, MATR3, MCM2, MCM3, MCM4, MCM6, MDH2, METTL17, MFAP2, MGME1, MORF4L2, MPG, MRPL43, MRPS2, MRPS23, MRPS9, MSH2, MSH3, MSH6, MSN, MYH10, MYH9,
MYL12B, MYL4, MYL6, NAA15, NAA38, NACA, NAPA, NAXE, NDUFS1, NDUFS3, NME4, NONO, NPM1, NUCLEOLIN, NUP188, NUP205, NXF1, P3H1, P4HA2, P4HB, PABPC1, PABPN1, PAFAH1B3, PARP1, PCBP1,
PCBP2, PDCD10, PDCD6, PDIA4, PDIA6, PECR, PEF1, PGK1, PHB1, PI4KA, PKM, PLOD1, PNKP, POFUT1, POLB, POLG, POLR1C, POLR2E, POLR3A, POLR3B, POLR3C, POLR3E, POLR3F, POLRMT, PPIA,
PPIH, PPP2CA, PPP2R1A, PRDX1, PRDX3, PRDX4, PRDX6, PRKCSH, PRKDC, PRMT5, PSIP1, PSMA3, PSMA5, PSMA6, PSMB1, PSMB2, PSMB3, PSMB4, PSMB6, PSMD11, PSMD3, PSME3, PSPC1, PTBP1, PTGES2,
PTPN11, PYCR2, QKI, RAB11B, RAB5C, RAC1, RALY, RAP1B, RAP2B, RBM14, RBM39, RBMX, RCC1, RECQL, RFC1, RFC2, RFC3, RFC4, RFC5, RMDN1, RNASEH1, RNF2, RNMT, RPA1, RPA2,
RPA3, RPL10A, RPL13A, RPL14, RPL17, RPL18, RPL21, RPL22, RPL23, RPL23A, RPL24, RPL26, RPL26L1, RPL27A, RPL31, RPL35, RPL36, RPL38, RPL4, RPL5, RPL8, RPLP0, RPLP2, RPN1, RPN2,
RPS10, RPS11, RPS13, RPS14, RPS15A, RPS16, RPS19, RPS2, RPS23, RPS24, RPS25, RPS26, RPS3, RPS3A, RPS4X, RPS4Y1, RPS4Y2, RPS6, RPS7, RPS8, RPS9, RTCA, RTCB, RTRAF, RUVBL2,
S100A4, SCRIB, SEC31A, SEPTIN11, SF1, SF3A1, SF3A2, SF3B1, SF3B2, SFPQ, SLC25A6, SLC2A1, SLIRP, SMARCA5, SMARCAL1, SNAP29, SNRNP70, SNRPA, SNRPA1, SNRPD1, SNRPD3, SNU13, SOD2, SOX2, SRI,
SRM, SRP14, SRP9, SRSF1, SSB, SSBP1, SSRP1, STAT5B, STAU1, STIP1, STON2, STRAP, STRBP, SUB1, SUMF2, SUMO2, SUZ12, SYNCRIP, SYNE1, TAF15, TAGLN2, TALDO1, TARDBP, TARS1, TFAM,
TFRC, THAP11, THOC2, TIA1, TIAL1, TKT, TLN1, TOP1, TOR1A, TOR1B, TRAP1, TRAPPC3, TRIM25, TRIM28, TRMT6, TRMT61A, TSLIG2, TSLIG3A, TSLIG3B, TUT4, TXNDC12, TXNDC5, TYMS, U2AF2, UBC,
UBE2N, UBR4, UPF1, VAPA, VASP, VAT1, VCAM1, VCL, VDAC1, VPS35, XPO1, XRCC1, XRCC5, XRCC6, YBX1, YBX3, YTHDF2, YWHAB, YWHAE, YWHAZ, ZC3H15, ZC3HAV1, ZNF346, ZNF787, ZYX

Link: http://www.ncbi.nlm.nih.gov/gene/124540
